Organism: Homo sapiens
Source: Harmonizome dataset HMDB Metabolites of Enzymes
Set type: metabolite
Association: protein-metabolite associations by manual literature curation
Measurement: association by literature curation

Genes (8):
- AICDA (activation induced cytidine deaminase)
- APOBEC3G (apolipoprotein B mRNA editing enzyme catalytic subunit 3G)
- CDA (cytidine deaminase)
- PNP (purine nucleoside phosphorylase)
- TK1 (thymidine kinase 1)
- TK2 (thymidine kinase 2)
- TYMP (thymidine phosphorylase)
- UCKL1 (uridine-cytidine kinase 1 like 1)

Gene set: Deoxyuridine
Link: http://www.hmdb.ca/metabolites/HMDB00012
